Organism: Homo sapiens
Source: Gene Ontology annotations
Aspect: biological process
Evidence codes: IC inferred by curator; IMP mutant phenotype

Genes annotated directly (3):
- KCND3 (potassium voltage-gated channel subfamily D member 3): involved in, IMP PMID:21349352
- KCNJ3 (potassium inwardly rectifying channel subfamily J member 3): involved in, IC PMID:20560207
- KCNJ5 (potassium inwardly rectifying channel subfamily J member 5): involved in, IC PMID:20560207

Further genes annotated to more specific terms (10):
SCN2B, KCNE3, KCNH2, DLG1, KCNE4, KCNJ8, KCNE2, KCNQ1, KCNE1, KCNE5

GO term: ventricular cardiac muscle cell membrane repolarization
The process in which ions are transported across the plasma membrane of a ventricular cardiac muscle cell such that the membrane potential changes in the repolarizing direction, toward the steady state potential. For example, the repolarization during an action potential is from a positive membrane potential towards a negative resting potential.
Identifier: GO:0099625
Parent terms: is a cardiac muscle cell membrane repolarization
Child terms with annotated genes: membrane repolarization during ventricular cardiac muscle cell action potential (13)
